Opiate Abuse
Homo sapiens, Harmonizome dataset DisGeNET Gene-Disease Associations

disease cluster belonging to disease group chemdependency (Genetic Association Database)

Link: https://www.disgenet.org/browser/0/1/0/C4551628
Set type: disease
Association: gene-disease associations curated from genetic association studies
Measurement: genetic association by data aggregation from genome-wide association and other genetic association studies

Genes (12):
CD68, DRD1, PDYN, BMPER, CD163, TTC9, CES1, PENK, MDH2, NAV3, OPRM1, C9
